SCMH1 (Scm polycomb group protein homolog 1)
Homo sapiens, TransmiR v3, ChIP-seq

Level 1: binding at a predicted promoter (4):
- hsa-mir-12136
- hsa-mir-4793
- hsa-mir-7-3
- hsa-mir-4485
